Organism: Homo sapiens
Source: ChEA3 tissue library, liver
Content: genes co-expressed with the factor in samples of this tissue

Co-expressed genes (300):
INO80D, ZNF141, ZNF566, FRS2, ZNF493, RICTOR, DNAJB14, RC3H1, CREB1, ERCC6L2, ZNF708, BRWD1, TTC21B, ZNF100, LCOR, MED13, ZNF808, INTS6, UBE3A, ZNF776, RPS6KB1, RP11-1023L17.1, METTL15, PCF11, PUS7L,
TMEM161B, ZNF546, FNIP1, DMXL1, GAN, NHLRC2, LRIG2, BIRC6, ATAD2B, KIF27, BCLAF3, CHD9, KLHL8, SHPRH, ZNF736, HYCC2, ZNF460, DNAH14, KCNJ13, PIK3C3, ZNF417, ZNF260, TTN, GDAP2, TBCK,
CUL5, MAP3K1, SMC5, LNPEP, SUZ12P1, RBM12B, MED13L, RAPGEF6, ZNF564, ZNF721, KANSL1L, ERBIN, LCORL, TAF1, SLC30A7, ZNF280D, ZNF675, PANK3, WDFY3, CHD1, PIAS2, BLTP1, ZNF154, ZNF519, THAP9,
ZNF790, ZNF490, GUSBP1, MORC3, DICER1, SENP6, ZNF264, ZNF780B, ZBTB44, PLEKHM3, ZNF441, UBR3, STX17, ZNF43, LATS1, ZNF140, ZNF644, RGPD8, N4BP2, ZDHHC21, ZBTB10, STXBP4, ZNF529, USP34, ZNF571,
KMT2C, CTDSPL2, VPS13B, EPC1, NFAT5, UBN2, NAALADL2, CCNT2, PKN2, ALG10B, ZNF268, MDM2, CLASP2, ERCC4, PHC3, BRWD3, RAB11FIP2, KRIT1, GCC2, CTD-2026D20.3, TNRC6B, RP11-33B1.1, PIKFYVE, ZNF608, XRN1,
PTAR1, ZNF891, LTN1, FOXP2, MYO9A, IREB2, BMS1P1, WRN, KRT18P31, ZNF586, AFF1, KRABD5, ANKRD36, ARID2, HNRNPA1P68, STAG2, TPTE2P2, CH17-64J14.4, PGGT1B, AC002429.5, ZNF292, ATXN7, ZNF527, ZNF225, ZNF844,
ZNF559, MKLN1, ZNF507, ZFX, ZNF548, DDHD1, ZNF678, GAB1, PPP4R2, CDC14A, POLK, CHMP1B2P, NBEA, BRAF, ZNF26, DPY19L4, PHF3, TTBK2, RIC1, KLHL24, ARK2N, LRP2BP, VPS13C, ZDHHC20, NIPBL,
SMG1P6, FRYL, TIMM23B, PCM1, NPAP1, GPATCH2L, ZNF652, VCPIP1, ZNF674, ZNF322, CREBRF, ATXN3, ZZZ3, SCAF8, ZNF605, SUGT1, ZNF518A, BDP1, LRRC37A3, ZNF345, EPB41L4A, NRIP1, ATOSA, DDX6, LINC01347,
TAOK1, C21orf91, REV3L, SREK1, ETNK1, ZBTB20, MLLT10, EPB41L5, BAZ2B, RNF169, FILIP1, RP11-252A24.2, N4BP2L2, RELCH, TET2, HMBOX1, ZBTB37, ZNF573, SNX13, ZNF91, ZNF253, NSUN3, ERVFRD-1, ATF7IP, SENP7,
ZNF772, ZNF525, SP3, LRBA, ALMS1, ZMYM4, ERI2, CDC40, UHRF2P1, ZNF621, MCM9, SPEF2, CEP350, RAD50, MBD5, ASXL2, PPP4R3B, AGO3, SCN3A, ZNF445, EDRF1, MON2, MIER3, SIAH1, ZNF267,
XKR4, RP11-455G16.1, PTEN, APPBP2, NF1, CEP120, ZNF235, NCOA2, CASD1, TENT2, OMG, CCDC90B, SMAD2, RBM26, DENND6A, PEX1, BPTF, RAD52, PCDHA4, APOL4, CEP192, SLC38A6, RP11-488L18.4, MFAP3, SMG1P2,
DNAJC27, PRDM5, GIGYF2, THAP6, FBXO38, GTF2IP12, MYSM1, RP11-453N18.1, ZNF277, EVI5, RALGAPA1, ZKSCAN2, TULP4, ZNF24, BICRAL, SCRN3, ZDHHC15, TMEM260, ZSCAN30, ZNF197, ZRANB1, ZNF551, ZNF470, PAXBP1, VPS13A

Transcription factor: ZNF254 (zinc finger protein 254)
